SGK1 (serum/glucocorticoid regulated kinase 1)
Homo sapiens, KEA3, STRING library

Content: functional partners from STRING

Associated proteins (1674):
A1BG-AS1, AACS, ABHD4, ABL1, ABL2, ACE, ACE2, ACER1, ACER2, ACER3, ACLY, ACTB, ACTG1, ACTL6A, ACVRL1, ADCY1, ADCY10, ADCY2, ADCY3, ADCY4, ADCY5, ADCY6, ADCY7, ADCY8, ADCY9,
ADD2, ADGRL4, ADHFE1, ADIPOQ, ADRB2, ADRB3, AGER, AGK, AGT, AGTR1, AHI1, AHR, AIF1, AIFM1, AKR1B1, AKT1, AKT1S1, AKT2, AKT3, ALB, ALDH6A1, ALDH8A1, ALK, AMHR2, ANGPT2,
ANGPTL4, ANK1, ANK2, ANK3, ANKAR, ANKDD1A, ANKDD1B, ANKEF1, ANKLE1, ANKRD1, ANKRD2, ANKRD27, ANKRD34C, ANKRD37, ANKRD42, ANKRD44, ANKRD53, ANKRD6, ANKRD60, ANKRD61, ANKRD65, ANXA1, ANXA2, ANXA5, APBB1,
APC, APLP1, APLP2, APOC3, APOE, APOO, APP, AQP1, AQP2, AQP3, AQP4, AQP7, AQP8, AR, ARAF, AREL1, ARF3, ARHGAP35, ARHGAP36, ARHGDIA, ARHGEF3, ARL4A, ARL4D, ARL5B, ARRDC1,
ARRDC2, ARRDC3, ARRDC4, ARRDC5, ASB7, ASCC1, ASH1L, ASIC1, ASIC2, ASPG, ATF2, ATF3, ATF4, ATF7, ATG12, ATG13, ATG5, ATG7, ATG9A, ATIC, ATM, ATP11A, ATP1A1, ATP1A4, ATP6V0A1,
ATP6V0A2, ATP6V0A4, ATP6V1A, ATP9A, ATR, ATRX, AVP, AVPR1A, AVPR2, AXIN1, AXL, B2M, BACH2, BAG3, BATF, BATF2, BATF3, BCKDK, BCL2A1, BCL2L1, BCL2L11, BCL2L14, BCL3, BCL6, BDNF,
BDP1, BECN1, BHLHE40, BIRC3, BLK, BLM, BMP4, BMP7, BMPR2, BMX, BNIP3, BOLA2, BOLA2B, BRAF, BRD1, BRPF1, BRPF3, BSND, BTG2, BTK, C18orf32, C9orf152, CA1, CA14, CABP1,
CACNA1C, CACUL1, CADPS, CALM1, CALM2, CALM3, CALU, CAMK1, CAMK1D, CAMK1G, CAMK2D, CAMK2G, CAMK4, CAMKK1, CAMKK2, CANX, CARD11, CARHSP1, CASP3, CASP8, CASP9, CAST, CAT, CAV1, CAVIN2,
CCDC40, CCL2, CCL5, CCN1, CCN2, CCNA2, CCNB1, CCND1, CCND2, CCND3, CCNG2, CCR5, CD28, CD44, CD55, CD68, CD69, CD80, CD86, CDC25A, CDC25B, CDC25C, CDC42, CDC6, CDH1,
CDK1, CDK10, CDK14, CDK15, CDK16, CDK17, CDK18, CDK2, CDK3, CDK4, CDK5, CDK6, CDK7, CDK9, CDKL1, CDKL2, CDKL4, CDKN1A, CDKN1B, CDKN1C, CDKN2A, CDKN2B, CDKN2C, CDKN3, CDR2,
CEBPA, CEBPB, CEBPD, CERS2, CERS3, CERS4, CERS5, CERS6, CETN3, CFTR, CHEK1, CHKA, CHP1, CHUK, CIB1, CIB2, CIRBP, CIT, CITED2, CLCN3, CLCN5, CLCNKA, CLCNKB, CLDN8, CLEC10A,
CLEC2B, CLEC3A, CLU, CNBD2, CNKSR1, CNKSR3, CNPPD1, COASY, COL4A1, COMMD1, CORO1A, CORO1B, CORO1C, CORO2A, CORO2B, CORO6, CORT, CPLANE2, CPT1A, CREB1, CREB5, CREBBP, CRH, CRHR1, CRKL,
CRY1, CRY2, CS, CSF2, CSK, CSNK1G2, CSNK2A2, CTLA4, CTNNB1, CTSZ, CUL1, CUL3, CXCL12, CXCL8, CXCR4, CXXC1, CYBA, CYBB, CYC1, CYCS, CYP11B2, CYP17A1, CYP19A1, CYP24A1, CYP4A11,
DAPK2, DAPK3, DCAF11, DCN, DDAH1, DDIT4, DDIT4L, DDX5, DECR1, DEDD2, DEPTOR, DGKK, DIDO1, DIRAS1, DIRAS2, DIRAS3, DLG4, DLX5, DLX6, DMD, DNAJB1, DNAJC27, DNAJC6, DNMT1, DOCK1,
DOCK2, DOCK3, DOCK4, DOCK5, DOCK8, DOLPP1, DOT1L, DROSHA, DSG1, DSPP, DUSP1, DUSP10, DUSP12, DUSP2, DUSP4, DUSP5, DUSP6, DYRK1A, DYRK1B, DYRK2, DYRK3, DYRK4, E2F1, E2F2, E2F3,
E2F4, E2F5, E2F6, E2F7, E2F8, EBAG9, EDN1, EEF2, EEF2K, EFTUD2, EGF, EGFR, EGLN1, EGLN2, EGLN3, EGR1, EGR2, EGR3, EGR4, EHMT1, EHMT2, EIF2AK4, EIF3B, EIF3C, EIF3CL,
EIF3H, EIF4A1, EIF4A2, EIF4A3, EIF4B, EIF4E, EIF4EBP1, EIF4EBP2, EIF4G1, EIF4G2, EIF4G3, ELMO1, ELN, EMP1, ENDOD1, ENG, EP300, EPHA10, EPHA2, EPHA6, EPHA7, EPM2A, EPO, ERAS, ERBB2,
ERI1, ERRFI1, ESPN, ESR1, ESR2, ETS1, ETS2, EXOC2, EXOSC2, EXOSC3, EXOSC4, EXOSC6, EXOSC8, EYA4, EZH2, F8A1, F8A2, F8A3, FA2H, FASLG, FASN, FBN1, FBXL20, FBXO2, FBXO32,
FBXW7, FEM1B, FGF23, FGR, FHL2, FIG4, FKBP1A, FKBP1B, FKBP1C, FKBP3, FKBP4, FKBP5, FKBP8, FLNA, FLNB, FMO3, FMR1, FN1, FOS, FOSB, FOSL1, FOSL2, FOXA1, FOXA2, FOXA3,
FOXB1, FOXB2, FOXC1, FOXC2, FOXD1, FOXD2, FOXD3, FOXD4, FOXD4L1, FOXD4L3, FOXD4L4, FOXD4L5, FOXD4L6, FOXE1, FOXE3, FOXF1, FOXF2, FOXG1, FOXH1, FOXI1, FOXI2, FOXI3, FOXJ1, FOXJ2, FOXJ3,
FOXK1, FOXK2, FOXL1, FOXL2, FOXM1, FOXN1, FOXN2, FOXN3, FOXN4, FOXO1, FOXO3, FOXO4, FOXO6, FOXP1, FOXP2, FOXP3, FOXP4, FOXQ1, FOXR1, FOXR2, FOXS1, FRK, FSTL3, FURIN, FXYD1,
FXYD4, FYN, G6PC1, GABARAPL1, GABARAPL2, GABRA3, GABRB3, GABRE, GAD1, GAD2, GADD45A, GADD45B, GADD45G, GAK, GALK2, GAMT, GAPDH, GAPDHS, GAPVD1, GAS7, GATA3, GDE1, GDI1, GDI2, GDNF,
GEM, GET3, GFAP, GGN, GK5, GLRA2, GLUD2, GNA11, GNA12, GNA13, GNA14, GNA15, GNAI1, GNAI2, GNAI3, GNAL, GNAO1, GNAQ, GNAS, GNAT1, GNAT2, GNAT3, GNAZ, GNB1, GNB2,
GNB3, GNB4, GNB5, GOLPH3L, GPD1, GPD1L, GPM6B, GPR88, GPRIN1, GRAMD1A, GRAMD1B, GRB10, GRB14, GRB2, GRIA1, GRIK2, GRPR, GRXCR1, GSK3A, GSK3B, GSTZ1, GUCY1A1, GUCY1A2, GUCY1B1, GUCY2C,
GUCY2D, GUCY2F, GYS1, GYS2, GZMB, H1-0, H2BC1, H3-7, H4C1, H4C11, H4C12, H4C13, H4C14, H4C15, H4C16, H4C2, H4C3, H4C4, H4C5, H4C6, H4C8, H4C9, HACE1, HBEGF, HBS1L,
HCCS, HCFC1, HCK, HCRT, HDAC1, HDAC10, HDAC2, HDAC3, HDAC4, HDAC5, HDAC6, HDAC7, HDAC8, HDAC9, HECTD1, HECTD2, HECTD3, HECW1, HECW2, HERC3, HERC4, HERC5, HERC6, HES5, HFE,
HHAT, HIF1A, HIPK1, HIPK2, HIPK3, HIPK4, HMOX1, HOMER1, HOXC9, HPGD, HPGDS, HRAS, HSD11B1, HSD11B1L, HSD11B2, HSD17B2, HSD17B6, HSDL2, HSF1, HSF2, HSF4, HSFX1, HSFX2, HSP90AA1, HSP90AB1,
HSPA1A, HSPA1B, HSPA4, HSPA5, HSPA8, HSPB3, HTT, HUNK, HUWE1, ICAM1, IDH3B, IDH3G, IER2, IER3, IFNG, IFRD1, IFT57, IGBP1, IGF1, IGF1R, IGF2, IGF2R, IGFBP1, IGFBP3, IKBKB,
IKBKG, IL10, IL15, IL17A, IL17F, IL1B, IL1RN, IL2, IL23R, IL3, IL4, IL4R, IL6, IL9, ILK, INPP4A, INPP4B, INPPL1, INS, INSIG1, INSR, INSRR, INVS, IP6K1, IP6K2,
IP6K3, IPMK, IRAK1, IRAK4, IRF4, IRS1, IRS2, IRS4, ITCH, ITGA5, ITGAV, ITGB6, ITK, ITPKB, ITPKC, ITSN1, JADE1, JADE2, JADE3, JAK1, JAK2, JAK3, JAZF1, JDP2, JOSD1,
JRK, JUN, JUNB, JUND, KANK1, KANK2, KANK3, KANK4, KAT2A, KAT2B, KCNA3, KCNA5, KCNE1, KCNH2, KCNJ1, KCNMA1, KCNQ1, KCNQ2, KCNQ4, KDM4A, KDM4B, KDM4C, KDM4D, KDM4E, KDR,
KIDINS220, KL, KLF10, KLF15, KLF2, KLF4, KLF5, KLF9, KMT2A, KMT2B, KMT2C, KMT2D, KPNA2, KRAS, KRT5, KSR1, LAMA2, LAMP1, LAMP2, LAMP3, LAMP5, LANCL2, LARP1, LCK, LEP,
LEPR, LGALS3, LGALS4, LGR5, LGR6, LIMK1, LNPEP, LOC102724560, LONRF1, LONRF2, LOX, LPIN1, LRP2, LRP5, LRP5L, LRRK1, LRRK2, LYN, LYSMD1, MAB21L3, MACROH2A2, MAF, MAF1, MAFB, MAGEA1,
MAGI1, MAGI2, MAGI3, MAGIX, MAL2, MAN2C1, MAP1LC3A, MAP1LC3B, MAP2K1, MAP2K2, MAP2K3, MAP2K4, MAP2K5, MAP2K6, MAP3K11, MAP3K4, MAP3K6, MAP3K7, MAP3K8, MAP3K9, MAP4K1, MAP4K2, MAP4K3, MAP4K5, MAPK1,
MAPK10, MAPK11, MAPK12, MAPK13, MAPK14, MAPK15, MAPK3, MAPK4, MAPK6, MAPK7, MAPK8, MAPK9, MAPKAP1, MAPKAPK2, MAPKAPK3, MAPKAPK5, MAPT, MAST1, MAT2B, MATK, MBP, MC4R, MCL1, MDM2, MEAK7,
MECP2, MED26, MEF2A, MEF2B, MEF2C, MELK, MERTK, MET, MIB1, MIB2, MIMS1, MIX23, MLLT10, MLLT3, MLLT6, MLST8, MMP12, MMP19, MMP9, MOCS1, MOGAT2, MORC4, MOS, MRAS, MRPL36,
MRPS7, MSC, MSTN, MT-ATP6, MT2A, MTOR, MTPN, MYB, MYC, MYCN, MYCT1, MYH14, MYH7, MYL1, MYL9, MYLK4, MYO1E, MYO1F, MYO9A, MYOD1, NAMPT, NCF1, NCOA1, NCOA3, NCOR2,
NCSTN, NDFIP2, NDRG1, NDRG2, NDRG4, NEDD4, NEDD4L, NEK2, NEK6, NEK7, NELFA, NEUROD1, NF1, NFAT5, NFE2L1, NFKB1, NFKB2, NFKBIA, NFKBIB, NFKBIZ, NGDN, NGF, NHERF1, NHERF2, NHLRC1,
NIM1K, NIP7, NKAIN4, NKRF, NKX3-2, NOCT, NOS3, NOTCH1, NPC1, NPC1L1, NPHS1, NPHS2, NPPA, NPR1, NPR2, NPR3, NPRL2, NPTX2, NPY, NPY1R, NPY2R, NR2E3, NR3C1, NR3C2, NR4A1,
NR4A2, NR4A3, NRARP, NRAS, NRIP1, NSMCE3, NTNG1, NTNG2, NTRK1, NTRK2, NTRK3, NUAK1, NUAK2, NUDT12, NYNRIN, OAZ1, OCLN, OGN, OGT, OLFM4, ONECUT1, OPRK1, ORAI1, ORM1, ORMDL1,
ORMDL2, ORMDL3, OSBPL11, OXSR1, OXT, PAIP1, PAK1, PAK1IP1, PAK2, PAK3, PAK4, PANK3, PARVA, PASK, PBK, PCCA, PCK2, PCSK9, PDCD4, PDE1A, PDE4B, PDE7A, PDE7B, PDGFB, PDGFRB,
PDIA3, PDIA4, PDIK1L, PDK1, PDK2, PDK3, PDK4, PDP2, PDPK1, PDZK1, PEG10, PEG3, PEPD, PER2, PGR, PHF14, PHLDA1, PHLPP1, PHLPP2, PI3, PI4KA, PI4KB, PIDD1, PIGR, PIK3C2A,
PIK3C2B, PIK3C2G, PIK3C3, PIK3CA, PIK3CB, PIK3CD, PIK3CG, PIK3R1, PIK3R2, PIK3R3, PIK3R4, PIKFYVE, PIM1, PIM2, PIM3, PIN1, PINK1, PITRM1, PKMYT1, PKN1, PKN2, PKN3, PLA2G4A, PLCG1, PLEK,
PLEKHA2, PLEKHA5, PLEKHA7, PLEKHF1, PLEKHH2, PLIN4, PLK1, PLK2, PMEPA1, PMM2, PNCK, PNMA8B, POLDIP3, POLI, POLR2A, POMC, PON1, PON2, POTEF, POTEI, POTEJ, POU2F3, PPARA, PPARG, PPARGC1A,
PPEF1, PPEF2, PPM1A, PPM1L, PPP1CA, PPP1CB, PPP1CC, PPP1R12A, PPP1R12B, PPP1R12C, PPP1R16A, PPP1R16B, PPP2CA, PPP2CB, PPP2R2A, PPP2R2B, PPP2R2C, PPP2R2D, PPP2R5A, PPP2R5B, PPP2R5C, PPP2R5D, PPP2R5E, PPP3CA, PPP3CB,
PPP3CC, PPP3R1, PPP4C, PPP4R3A, PPP4R3B, PPP5C, PPP5D1P, PPP6C, PPRC1, PPTC7, PRAM1, PRDM16, PRDX2, PRELID3B, PREX1, PREX2, PRKAA1, PRKAA2, PRKAB1, PRKAB2, PRKACA, PRKACB, PRKACG, PRKAR1A, PRKAR1B,
PRKAR2A, PRKAR2B, PRKCD, PRKCE, PRKCH, PRKCI, PRKCQ, PRKCZ, PRKDC, PRKG1, PRKX, PRL, PRMT1, PROX1, PRPF8, PRR5, PRR5L, PRSS8, PSAT1, PSKH1, PSKH2, PSMD10, PSMD11, PTBP3, PTEN,
PTGES, PTGS2, PTK6, PTPA, PTPN6, PUDP, PVALB, PVR, PXN, PYM1, RAB11A, RAB11B, RAB12, RAB25, RAB41, RAB42, RAB4A, RAB4B, RAB5A, RAB6A, RAB6B, RAB6C, RABGEF1, RAC1, RAC2,
RAC3, RACK1, RAF1, RALA, RALB, RANBP1, RAP1A, RAP1B, RAP2A, RAP2B, RAP2C, RAPGEF3, RASD1, RASD2, RASL10A, RASL10B, RASL11A, RASL11B, RASL12, RB1, RB1CC1, RBFOX1, RBL1, RBL2, RBM24,
RBX1, REL, RELA, RELB, REM1, REM2, REN, RERG, RERGL, REV1, RGS1, RGS16, RGS2, RGS4, RHD, RHEB, RHEBL1, RHOA, RHOB, RHOBTB1, RHOBTB2, RHOC, RHOD, RHOF, RHOG,
RHOH, RHOJ, RHOQ, RHOT1, RHOT2, RHOU, RHOV, RICTOR, RIPK2, RIPK3, RIPK4, RIT1, RIT2, RNASE1, RNASEL, RND1, RND2, RND3, RNPEP, ROCK1, ROCK2, RORA, RORB, RORC, RPL10,
RPL10L, RPL17, RPL8, RPLP0, RPS12, RPS18, RPS19, RPS21, RPS27A, RPS5, RPS6, RPS6KA1, RPS6KB1, RPS6KC1, RPTOR, RRAD, RRAGA, RRAGB, RRAGC, RRAGD, RRAS, RRAS2, RRN3, SAG, SASH3,
SBK3, SCAND3, SCAP, SCD, SCD5, SCGB1D4, SCN5A, SCN9A, SCNN1A, SCNN1B, SCNN1D, SCNN1G, SDHC, SEC13, SELL, SERPINB7, SERPINE1, SERPINF1, SESN1, SESN2, SESN3, SETD1A, SETD2, SETMAR, SFN,
SGK2, SGTA, SH2D1B, SH3PXD2A, SH3PXD2B, SHANK1, SHANK2, SHC1, SIM1, SIN3A, SIRT1, SIRT2, SIRT3, SIRT4, SIRT5, SIRT6, SIRT7, SKIL, SKP1, SKP2, SLC12A1, SLC12A2, SLC12A3, SLC13A2, SLC14A2,
SLC15A1, SLC15A2, SLC1A1, SLC1A2, SLC1A3, SLC1A4, SLC1A5, SLC1A6, SLC1A7, SLC20A1, SLC25A16, SLC25A25, SLC25A33, SLC26A2, SLC26A4, SLC26A5, SLC2A1, SLC2A10, SLC2A12, SLC2A13, SLC2A4, SLC2A6, SLC2A8, SLC2A9, SLC32A1,
SLC34A2, SLC35B1, SLC36A1, SLC36A2, SLC36A4, SLC38A2, SLC38A3, SLC38A9, SLC3A2, SLC4A4, SLC4A5, SLC5A1, SLC5A3, SLC6A12, SLC6A19, SLC6A20, SLC6A8, SLC7A5, SLC9A1, SLC9A2, SLC9A3, SLC9A4, SLC9A8, SLF1, SMAD2,
SMAD3, SMAD4, SMAD5, SMAD7, SMARCA2, SMG1, SMPD2, SMURF1, SMURF2, SMYD1, SMYD2, SMYD3, SMYD4, SMYD5, SNAI1, SNCA, SNRNP70, SNRPN, SOCS3, SOD1, SOD2, SOD3, SORD, SOS1, SOS2,
SOX3, SP1, SPAG5, SPARC, SPATA18, SPATA6, SPOCK1, SPON1, SPP1, SPSB1, SPTLC1, SPTLC2, SPTLC3, SRC, SREBF1, SRF, SRGAP2, SRPK1, SRPK2, SST, STAT1, STAT3, STAT5A, STAT5B, STAT6,
STEAP4, STIM1, STK11, STK17A, STK17B, STK24, STK25, STK26, STK3, STK33, STK35, STK38, STK38L, STK39, STK4, STK40, STOML1, STUB1, STX2, SUB1, SULT1A1, SULT2B1, SUOX, SUV39H1, SUV39H2,
SYK, SYN1, SYNE1, SYNJ1, SYNJ2, SYP, SYT2, SYVN1, TAC1, TAT, TBC1D1, TBC1D4, TBC1D7, TBK1, TBP, TBPL1, TBX21, TCEA1, TCEA2, TCEA3, TCEANC, TCEANC2, TCF12, TCF15, TCF21,
TCF7, TDO2, TEAD1, TEAD2, TEAD3, TEAD4, TELO2, TEN1-CDK3, TERT, TEX2, TFEB, TFEC, TFPI, TFRC, TGFA, TGFB1, TGFB2, TGFB3, TGFBI, TGFBR1, TGFBR2, TGFBR3, TGOLN2, THBS1, THRSP,
TIPARP, TJP1, TLR4, TLX1, TMEM135, TMPRSS2, TMSB4X, TNF, TNFAIP3, TNFRSF10A, TNFRSF25, TNIP1, TNKS, TNKS2, TNS1, TNS2, TNS3, TP53, TP53I3, TP53INP1, TP53RK, TPK1, TPT1, TPTE, TPTE2,
TRADD, TREH, TRH, TRIB1, TRIB2, TRIB3, TRIM24, TRIM63, TRIP12, TRPA1, TRPM1, TRPM2, TRPM3, TRPM4, TRPM6, TRPM7, TRPM8, TRPV4, TRPV5, TRPV6, TRRAP, TSC1, TSC2, TSC22D1, TSC22D2,
TSC22D3, TSC22D4, TSSK1B, TSSK2, TSSK3, TSSK4, TSSK6, TTBK1, TTBK2, TTI1, TUBA1A, TUBA1B, TUBGCP4, TXK, TXNDC9, TXNIP, UBA1, UBA52, UBB, UBC, UBE2G1, UBE2I, UBE2J1, UBE2J2, UBE2K,
UBE2S, UBE3A, UBE3B, UBE3C, UBL4A, UBLCP1, UBQLN1, UBR5, UCP1, UCP2, UCP3, UFSP2, ULK1, ULK2, ULK3, UPK2, UQCRFS1, USP18, USP2, VAC14, VAPA, VAPB, VASH1, VCL, VCPIP1,
VDR, VEGFA, VEGFB, VGF, VPS11, VPS18, VPS26C, VXN, WAS, WDR26, WDR77, WDTC1, WEE1, WEE2, WIF1, WIPI1, WIPI2, WNK1, WNK2, WNK3, WNK4, WNT1, WWC1, WWC2, WWC3,
WWP1, WWP2, WWTR1, XIAP, XPNPEP3, XPO1, XPOT, YAP1, YES1, YWHAB, YWHAE, YWHAG, YWHAH, YWHAQ, YWHAZ, ZAP70, ZBTB16, ZFHX3, ZFP36, ZFP36L1, ZFYVE9, ZMYND15, ZNF189, ZNF812P
